Organism: Danio rerio
Source: Alliance of Genome Resources disease annotations
Evidence codes: IEA electronic annotation

Associated genes (1):
- ctsa (cathepsin A): implicated via orthology, IEA based on CTSA (Hsa)

Disease: brain small vessel disease 6 with leukoencephalopathy
A brain small vessel disease characterized by central nervous system manifestations, including migraine, stroke, transient movement disorders, gait disturbance, and progressive cognitive decline that has material basis in heterozygous mutation in the CTSA gene on chromosome 20q13.
Identifier: DOID:0061236
Synonyms: brain small vessel disease 6; BSVD6; CARASAL
Parent terms: is a autosomal dominant disease; is a brain small vessel disease
